# SNAPC2 (small nuclear RNA activating complex polypeptide 2)

Organism: Homo sapiens
Source: ChEA3 tissue library, retina
Content: genes co-expressed with the factor in samples of this tissue

Co-expressed genes (300):
BCKDK POLR2E TRAF7 RFXANK JOSD2 RAB1B MPG MRPL12 EMD SLC35B2 SCYL1 ZNF579 SF3A2 CORO1B TIMM13 MAP2K2 TADA3 MAP3K11 PSMB8 LMF2 HOMER3 LAMTOR1 AP2S1 PTPA UNC45A
PSMB10 SLC10A3 GALE CAPN1 CCDC61 ICAM3 RITA1 FDX2 SH3GL1 NSMF CRAT RPLP1 FBXL9P MVP YIF1B AGPAT2 MRPL28 BCAP31 ZNF628 DNPEP AKT1S1 RFX1 LYPLA2 RAB5C PRKCSH
COPE ZNF524 PCYT2 BCAR1 TCF25 BRI3 NPRL3 B9D2 UNC93B1 ZNF668 COMT GFUS NUDT22 SLC39A13 BORCS8-MEF2B SORBS3 APRT MIEN1 TEN1 DNASE1L1 HSPBP1 TMEM115 EIF3G TSPO TMUB1
RNH1 PRDX5 SIRT6 TSPAN4 FAM174C ZBTB45 VPS9D1 HSF1 RPL28 CAPNS1 HPS1 SHISA4 MAP1S NME4 PARP3 KIAA2013 TBL3 SEPTIN9 GPX1 RPS6KA4 NELFB UROD ARPC1A INF2 RAB34
ADRM1 SNX17 BTBD2 GIT1 NAGS ABHD17A CPTP TMEM187 TMCO4 GIPC1 MED16 SMARCD2 SLC25A39 CCDC102A HGS YIPF2 RBM42 ZNF205 POLRMTP1 ELOVL1 TM9SF1 SRM PGLS POLDIP2 LMAN2
GALK1 TBC1D22A SURF4 MRPS2 NCKAP5L MED15 IKBKG IFI35 MIF4GD PNPLA6 PES1 ARPC4 GAMT DDA1 RNF26 VAC14 NACC1 FIBP CDPF1 SCAMP4 URM1 MBD3 COASY CUEDC2 UBXN6
TMEM129 PIGQ SDF4 CMC4 SLC25A1 ISOC2 RNPEPL1 MRPL38 FBXW5 PTPN23 SLC67A1 CENPB TALDO1 AKT1 NOB1 CYB5R3 SPATA20 PPARD FAM234A ZFPL1 ZNF581 GNB2 MVB12A TRADD SYDE1
FAH IQSEC2 C11orf68 HDAC10 RELA THAP4 ARAP1 CSNK1G2 SLC35E4 CD63 GET3 TUBGCP2 TSR3 LSM10 GGN RPS2 PPDPF TMEM250 TMED1 SLC2A4RG IL17RC TMEM161A NUCB1 CTB-50L17.10 WDR18
BRMS1 ARHGDIA ZC3H3 ABCB8 CHST14 MEPCE DOLK BCAT2 SLC25A6 SLC52A2 FBXW9 HLA-H NR1H2 XKR8 DDOST SIX5 ELOB RABL6 MRPL4 DCTD TRIP6 STK16 SZRD1 TNFRSF1A SHARPIN
ALG1 PRR22 TGFB1 CHMP1A NAA10 MAPKAPK3 RPL36 R3HDM4 TAF6 RPUSD1 PTGER1 CD81 PIGT DNAJB12 SARS2 YIF1A MSRB1 PGAP6 NADK ERCC2 CMTM7 MAP2K7 NCOR2 CASTOR1 TBC1D9B
RPS28 NCLN PPP1CA CCDC22 ZNRD2 PHPT1 RAVER1 GSDMD EPHX1 MBOAT7 NOC4L TST SHKBP1 GFER RAB43 BABAM1 CTDSP1 CIB1 STX4 ZNF837 GBA1 TSSK6 POLR2L ARL2 DDX54
ORAI3 TSPAN17 OTUB1 ZNF408 DHX58 SPATA2L SPHK2 MRPS12 DECR2 RPS2P5 SSU72 ADAM15 FPGS BAK1 PTDSS2 FKBP8 PPIF METTL26 RILP CCDC106 PHB1 NUDT18 WDR24 CANT1 SLC38A12
